Organism: Homo sapiens
Source: Harmonizome dataset GeneRIF Biological Term Annotations
Set type: biological term
Association: gene-biological term associations from literature-supported statements describing functions of genes
Measurement: association by literature curation

Genes (14):
CAV1, HLA-A, HLA-B, MS4A1, ORAI1, PRKCA, STAT6, STIM1, STIM2, TRPC1, TRPC3, TRPC4, TRPC5, TRPV6

Gene set: soc
A cell cycle checkpoint that monitors and signals errors in the placement or orientation of the spindle in the cell. This delays the completion of anaphase until errors are corrected. (Gene Ontology, GO_0031578)
